Gene list: PMC10121712-41467 2023 37437 MOESM21 ESM.xlsx-DAM-Down
Species: Homo sapiens
Database: Enrichr library Rummagene signatures
Study: PMC10121712
Set type: gene sets mined from supplementary tables of open-access papers
Resource: https://rummagene.com/

Labelled down (218):
ACADS, ACVR2B, AK3, ALKBH8, ARHGAP18, ARHGAP19, ARHGEF10L, ARL10, ATG16L1, BANP, BCL7A, BCL9, BEND6, BRCA2, C1RL, CALHM6, CAMKK1, CASS4, CBY1, CCDC77, CCL24, CCR5, CDC14B, CDC14C, CEBPD,
CEP68, CHD6, CHD9, CNOT9, COQ3, CRIM1, CRTC1, CRYBA4, CRYBB1, CSPP1, DAPP1, DBP, DCUN1D2, DCUN1D3, DDX10, DDX49, DGAT1, DTWD1, DTX2, DYNC2I1, E2F3, ECSCR, EEF1AKMT2, EEF2K, ELP4,
ENTR1, ETS1, EVA1A, F13A1, FAM110A, FAM161B, FAM199X, FBXO32, FBXO34, FHIP2B, FILIP1L, FIZ1, FUT4, FYCO1, GAN, GATAD2B, GBP4, GBP7, GGT5, GGTA1, GIMAP6, GNB4, GNL3L, GOLIM4, GORASP1,
GP9, GPAM, GRAP, GRAPL, GRPEL2, GTF2F2, HELZ, HLF, HPS3, HS6ST1, IER3, IGHMBP2, IKZF5, IL7R, INPP5E, IPPK, ITGA4, JMJD6, KCNIP3, KCNK12, KCTD3, KDM6A, KDM6B, KIF13A, KLF2,
KLF7, KLHDC8B, KLHL23, KPNA1, LARP7, LIFR, LIPE, LRATD2, LRBA, LSM11, MAP3K12, MDM4, MED12L, MEX3A, MEX3B, MEX3D, MOAP1, MRC1, MRM2, MRPL37, MRPL44, MTF1, MTM1, MTSS1, MTX3,
MYO18B, MYO1B, NARS2, NCOA2, NDUFAF1, NKRF, NSUN6, NUDCD2, NUDT22, OCEL1, ORC5, OVCA2, PCYOX1L, PDLIM5, PIGZ, PLD1, PLD2, PLXNA4, POP5, PPFIBP2, PPP1R21, PRIMPOL, PTPN9, QPCTL, RAPGEF5,
RASGRP4, RASSF1, RB1CC1, RBL1, RBM7, RBMX, RCAN2, RDH13, RGL1, RMND5B, RNF185, ROGDI, RPAP2, RPAP3, RWDD3, S100A4, SDCCAG8, SELENOI, SETD1B, SH3BP5, SLC31A2, SLC35D1, SLC39A13, SLC5A6, SLCO4A1,
SMPD2, SNRPA1, SNTA1, SNX29, SNX29P2, SP4, SPATA24, SPATA7, SSBP3, STAB1, STAM, STAMBPL1, STARD9, STIMATE, SZT2, TADA2B, TAF1D, TAGAP, TEAD3, TERF1, TET1, TEX10, TFDP2, TGM2, TMEM119,
TMEM44, TOGARAM1, TPPP, TRIM11, TRMT10C, TRNT1, TSPAN9, TUT1, TWNK, USP24, UTP25, WDR5B, YLPM1, ZFYVE28, ZHX3, ZW10, ZXDA, ZXDB
